Kinase: FGFR4 (fibroblast growth factor receptor 4)
Organism: Homo sapiens
Source: KEA3, HIPPIE library
Content: binding partners from HIPPIE

Interacting proteins (113):
- PTPN11 (protein tyrosine phosphatase non-receptor type 11)
- FGF5 (fibroblast growth factor 5)
- ANGPTL4 (angiopoietin like 4)
- ARNT (aryl hydrocarbon receptor nuclear translocator)
- FGF13 (fibroblast growth factor 13)
- AKT1 (AKT serine/threonine kinase 1)
- ROS1 (ROS proto-oncogene 1, receptor tyrosine kinase)
- MYC (MYC proto-oncogene, bHLH transcription factor)
- MAP2K3 (mitogen-activated protein kinase kinase 3)
- TNFRSF10A (TNF receptor superfamily member 10a)
- TTYH2 (tweety family member 2)
- FGFR4 (fibroblast growth factor receptor 4)
- MSH2 (mutS homolog 2)
- TP53 (tumor protein p53)
- RAF1 (Raf-1 proto-oncogene, serine/threonine kinase)
- SH3GL1 (SH3 domain containing GRB2 like 1, endophilin A2)
- FGF12 (fibroblast growth factor 12)
- EPN1 (epsin 1)
- CASC3 (CASC3 exon junction complex subunit)
- FCGRT (Fc gamma receptor and transporter)
- KLB (klotho beta)
- TSC1 (TSC complex subunit 1)
- CBLC (Cbl proto-oncogene C)
- WWP1 (WW domain containing E3 ubiquitin protein ligase 1)
- CDKN2C (cyclin dependent kinase inhibitor 2C)
- MDM4 (MDM4 regulator of p53)
- PSMC3IP (PSMC3 interacting protein)
- PDLIM2 (PDZ and LIM domain 2)
- PTPN6 (protein tyrosine phosphatase non-receptor type 6)
- RNF20 (ring finger protein 20)
- RASSF1 (Ras association domain family member 1)
- TERT (telomerase reverse transcriptase)
- ITCH (itchy E3 ubiquitin protein ligase)
- TRAF6 (TNF receptor associated factor 6)
- FGF6 (fibroblast growth factor 6)
- PDGFRA (platelet derived growth factor receptor alpha)
- SCGB3A1 (secretoglobin family 3A member 1)
- PPP3CA (protein phosphatase 3 catalytic subunit alpha)
- CDK6 (cyclin dependent kinase 6)
- WIF1 (Wnt inhibitory factor 1)
- MAPK14 (mitogen-activated protein kinase 14)
- CDC50B (cell division cycle 50 P4-ATPase accessory subunit B)
- RASL10B (RAS like family 10 member B)
- STK11 (serine/threonine kinase 11)
- GLIS2 (GLIS family zinc finger 2)
- CDKN2B (cyclin dependent kinase inhibitor 2B)
- DIRAS3 (DIRAS family GTPase 3)
- ERBB2 (erb-b2 receptor tyrosine kinase 2)
- HGF (hepatocyte growth factor)
- CCND2 (cyclin D2)
- CBLB (Cbl proto-oncogene B)
- TEAD2 (TEA domain transcription factor 2)
- IGF1R (insulin like growth factor 1 receptor)
- ABCB5 (ATP binding cassette subfamily B member 5)
- SLC39A5 (solute carrier family 39 member 5)
- FGF8 (fibroblast growth factor 8)
- FGF19 (fibroblast growth factor 19)
- ERRFI1 (ERBB receptor feedback inhibitor 1)
- MAP3K5 (mitogen-activated protein kinase kinase kinase 5)
- NEDD4L (NEDD4 like E3 ubiquitin protein ligase)
- EPSTI1 (epithelial stromal interaction 1)
- FGF4 (fibroblast growth factor 4)
- PKM (pyruvate kinase M1/2)
- FGF1 (fibroblast growth factor 1)
- MDM2 (MDM2 proto-oncogene)
- FGF3 (fibroblast growth factor 3)
- BECN1 (beclin 1)
- EPN2 (epsin 2)
- KDELR2 (KDEL endoplasmic reticulum protein retention receptor 2)
- PTPRR (protein tyrosine phosphatase receptor type R)
- CD44 (CD44 molecule (IN blood group))
- MRAP2 (melanocortin 2 receptor accessory protein 2)
- NF2 (NF2, moesin-ezrin-radixin like (MERLIN) tumor suppressor)
- FGF9 (fibroblast growth factor 9)
- FGF7 (fibroblast growth factor 7)
- CCNE1 (cyclin E1)
- FGF17 (fibroblast growth factor 17)
- CBL (Cbl proto-oncogene)
- FGF18 (fibroblast growth factor 18)
- LATS2 (large tumor suppressor kinase 2)
- OSGIN1 (oxidative stress induced growth inhibitor 1)
- PTPN12 (protein tyrosine phosphatase non-receptor type 12)
- FGF2 (fibroblast growth factor 2)
- SOS1 (SOS Ras/Rac guanine nucleotide exchange factor 1)
- GRM1 (glutamate metabotropic receptor 1)
- PLCG1 (phospholipase C gamma 1)
- FZR1 (fizzy and cell division cycle 20 related 1)
- HIF1A (hypoxia inducible factor 1 subunit alpha)
- SH3GLB2 (SH3 domain containing GRB2 like, endophilin B2)
- MTA3 (metastasis associated 1 family member 3)
- MET (MET proto-oncogene, receptor tyrosine kinase)
- TMX1 (thioredoxin related transmembrane protein 1)
- SH3GLB1 (SH3 domain containing GRB2 like, endophilin B1)
- STAT3 (signal transducer and activator of transcription 3)
- CDK9 (cyclin dependent kinase 9)
- GLCE (glucuronic acid epimerase)
- MMP14 (matrix metallopeptidase 14)
- SH3GL3 (SH3 domain containing GRB2 like 3, endophilin A3)
- NSD3 (nuclear receptor binding SET domain protein 3)
- BLID (BH3-like motif containing, cell death inducer)
- LRRIQ1 (leucine rich repeats and IQ motif containing 1)
- MAP2K5 (mitogen-activated protein kinase kinase 5)
- CDH2 (cadherin 2)
- CDK4 (cyclin dependent kinase 4)
- SCGB2A2 (secretoglobin family 2A member 2)
- STAT1 (signal transducer and activator of transcription 1)
- MAP2K6 (mitogen-activated protein kinase kinase 6)
- THRSP (thyroid hormone responsive)
- EPHA4 (EPH receptor A4)
- HEXIM1 (HEXIM P-TEFb complex subunit 1)
- LARP7 (La ribonucleoprotein 7, transcriptional regulator)
- EPHA2 (EPH receptor A2)
- ARAF (A-Raf proto-oncogene, serine/threonine kinase)
